DDHD1 (Homo sapiens): relations recorded in curated interaction databases

DDHD1 interacts with AMOTL1 (IntAct/BioGRID) [PMID 27173435]; AURKA (BioGRID) [PMID 32989298, 33961781]; AXIN1 (IntAct/BioGRID) [PMID 30021884]; BANF1 (IntAct/BioGRID) [PMID 30021884]; C17orf75 (BioGRID) [PMID 33961781]; CAMK2D (IntAct) [PMID 29426014]; CDADC1 (IntAct/BioGRID) [PMID 27173435]; CHEK1 (BioGRID) [PMID 33961781]; COBLL1 (IntAct/BioGRID) [PMID 27173435]; CR1L (IntAct/BioGRID) [PMID 32296183]; DYNLL1 (IntAct/BioGRID) [PMID 27173435]; DYNLL2 (IntAct/BioGRID) [PMID 27173435, 33961781]; EGLN3 (BioGRID) [PMID 26972000]; FAM91A1 (BioGRID) [PMID 33961781]; IFFO1 (IntAct/BioGRID) [PMID 27173435]; ISOC1 (BioGRID) [PMID 33961781]; KIF2C (BioGRID) [PMID 33961781]; MTMR6 (BioGRID) [PMID 33961781]; MTPAP (BioGRID) [PMID 33961781]; MYO18A (BioGRID) [PMID 33961781]; NR3C1 (BioGRID) [PMID 31182584]; PAXIP1 (BioGRID) [PMID 33961781]; PRKN (BioGRID) [PMID 35256949]; PSMF1 (BioGRID) [PMID 33961781]; PYGM (BioGRID) [PMID 33961781].
DDHD1 interacts with SCML1 (IntAct/BioGRID) [PMID 27173435]; TRIM25 (BioGRID) [PMID 29117863]; TYW3 (BioGRID) [PMID 33961781]; USP9Y (BioGRID) [PMID 33961781]; VIRMA (BioGRID) [PMID 29507755]; WDR11 (BioGRID) [PMID 33961781]; YTHDC1 (BioGRID) [PMID 34048709]; ZBTB24 (IntAct/BioGRID) [PMID 32296183].